# TRAF3IP3

Organism: Homo sapiens
Source: Enrichr library BioPlex 2017
Set type: proteins that physically interact with the named protein or belong to its complex
Resource: http://bioplex.hms.harvard.edu/

Genes (16):
- PPP2CA (protein phosphatase 2 catalytic subunit alpha)
- SIKE1 (suppressor of IKBKE 1)
- RGPD8 (RANBP2 like and GRIP domain containing 8)
- MOB4 (MOB family member 4, phocein)
- GGPS1 (geranylgeranyl diphosphate synthase 1)
- PPP2R1B (protein phosphatase 2 scaffold subunit Abeta)
- STRN (striatin)
- STRIP1 (striatin interacting protein 1)
- RANBP2 (RAN binding protein 2)
- STRIP2 (striatin interacting protein 2)
- STK26 (serine/threonine kinase 26)
- FGFR1OP2 (FGFR1 oncogene partner 2)
- PDCD10 (programmed cell death 10)
- STRN3 (striatin 3)
- STRN4 (striatin 4)
- RGPD5 (RANBP2 like and GRIP domain containing 5)
